Organism: Escherichia coli K-12
Source: Gene Ontology annotations
Aspect: molecular function
Evidence codes: IEA electronic annotation

Genes annotated directly: enables, IEA (6):
yhdZ, tcyN, gltL, glnQ, hisP, artP

Further genes annotated to more specific terms (4):
- metN (L-methionine/D-methionine ABC transporter ATP binding subunit)
- cydD (heme ABC transporter subunit CydD)
- metI (L-methionine/D-methionine ABC transporter membrane subunit)
- cydC (heme ABC transporter subunit CydC)

GO term: ABC-type amino acid transporter activity
Enables the transfer of a solute or solutes from one side of a membrane to the other according to the reaction: ATP + H2O + amino acid(out/in) = ADP + phosphate + amino acid(in/out).
Identifier: GO:0015424
Synonyms: amino acid-transporting ATPase activity; ATP-dependent amino acid transmembrane transporter activity
Parent terms: is a amino acid transmembrane transporter activity; is a ABC-type transporter activity
Child terms with annotated genes: ATPase-coupled polar amino acid-transporter activity (4); ABC-type L-cysteine transporter activity (2); ABC-type D-methionine transporter activity (2)
